Organism: Homo sapiens
Source: ChEA3 tissue library, retina
Content: genes co-expressed with the factor in samples of this tissue

Co-expressed genes (300):
MTND2P39 MTND2P31 TMED11P RP11-313I2.7 OR7E121P AC115283.1 MTCYBP12 RP11-101E19.7 OR4A5 MMP20 RP11-511P7.4 SUN5 KIR2DL1 MTND1P35 CDC27P3 GRIP2 RP11-331O9.2 KLK14 IPCEF1 UGT3A1 RP11-1217F2.19 ARGFXP2 ACSM1 TRIM60P19 IGHV3OR15-7
PDLIM1P2 MTATP6P13 RP11-178C3.6 TXNDC2 MTND4P33 RP11-864N7.1 RP11-328C8.2 RP11-449H3.1 PTPN7 MTND3P7 IGLV2-11 MTCO2P24 RP11-304C12.4 USP17L15 OR5BE1P SLC15A5 IGLV2-14 IGHV1-12 MTND2P15 SRRM1P3 MCEMP1 MTND4P17 TMPRSS15 MTCO3P42 TRAV9-2
OR10Q2P TRIM51FP OOSP2 HNRNPA3P9 HSPA8P13 SPINK8 MTND6P10 CYP2G1P DEFB129 IGHV5-51 RP11-463C8.5 TRIM15 PATE3 FPR2 GRID1 MTCO2P17 MTND4P27 MTND4LP3 IFNG MTCYBP11 HSPD1P3 RP11-989E6.11 BEND2 MTCO3P5 RP11-69H7.2
GRM4 RP11-79M21.3 OR4K3 BPIFA3 MTND5P7 RP11-696N14.3 IQCF5 MTND1P9 RP11-510I21.1 OR7E62P KYNUP3 AC005077.8 MTND1P4 OR5AM1P AIF1 PABIR3 TAS2R40 OR7E106P KLHL2P1 MTCO1P31 RP11-146P2.1 MTND2P9 AC015922.5 MTCYBP3 OR51H1
TRPV5 ADAM2 AC107081.1 OR2B11 RP11-1016B18.1 CFAP97D1 OR6X1 RP4-673D20.3 RP11-266L9.1 FOXI2 AC084121.17 AL133244.1 CTD-3105H18.14 C8A CLCN1 IGHG3 SEMG2 AC004019.10 AC113618.2 A1CF DNM1P34 IGLV2-23 AC115115.4 RP11-344N17.15 CABYRP1
CYP2AB1P TRPV6 TRBV14 MS4A1 LRRC37A11P CAGE1 SPATA31D3 PRKAR1AP1 AC140725.7 RP11-461G12.2 OR7A10 FAM182B GTF2IP7 MTND4LP1 LUZP4P1 NAA11 VIL1 RP4-614C10.3 TRAV8-7 BP-2189O9.2 NYAP2 MAGEA9B TPRG1 FAM9B IGHVII-20-3
HNRNPA3P11 POTEB3 MTND4LP10 OR4C7P AKAP3 KLK4 TNFSF14 DAO CCR5 LY6G6C SLC5A12 PARP11 TTBK1 WAS RPS2P45 RP11-548K12.1 EXD1 AKAP17BP SPATA31G1 RP11-452D2.2 SPATA31C1 MTND6P15 ADAM18 MTND3P3 CYLC1
RP11-382D8.3 IGKV2D-30 IL17A MTCO2P9 CCL19 NLRP12 ACTR3BP3 FAM27D1 RP11-812E19.13 HSD3B1 TSBP1 LA16C-60G3.7 AC097499.2 AC007204.3 IL2RB RP13-157F18.2 CXADRP3 CUBNP2 MTND6P5 CD300LF AC009480.4 MTCO2P8 OTOG IGKV1D-37 FCRL4
SLC2A9 GFRAL IGHVII-23-1 RSL24D1P2 OR52P2P RP11-216M21.1 CD200R1L EEF1GP6 ATP8A2P3 RP11-629F19.1 TMPRSS6 MTND5P29 MTND4LP2 IGHV3-73 PTCHD1 MTND4LP22 RP11-568G20.2 SLC28A1 TNFSF8 DPEP2 ZNF479 FSHB ITPRID1 NPIPB11 RP11-365P13.6
PIK3R6 ANTXRL OR7E105P TBC1D21 RP13-644M16.3 IGKV5-2 PRAMEF32P MTND6P2 IGKV1-17 CTD-3051L14.14 CXorf51B MTND4P10 LRRC53 C8orf74 RP11-548K12.2 CDX2 CASP1P2 MYO5BP1 RP11-1109M24.7 MTND4P30 DNAJA1P6 RP11-726G23.12 MMP13 ALLC HSPE1P10
IGKV1OR22-1 RASAL3 RP1-144C9.2 GOLGA6D RP11-189G24.2 GLULP3 CSTL1 RP11-1113L8.6 RPL36P16 CTB-95D12.1 OR11H13P FOLH1 POM121L3P CYP2A6 MTND2P22 AKR1C6P RP11-77H9.1 ADAM20P1 C3orf86P LINC03041 IGKJ4 MARK2P11 IGBP1P5 IGKV1OR2-118 SETP11
FCRL6 RP3-359N14.1 OR4A11P RP11-1109M24.14 RP11-163O19.16 MTND4P31 C11orf40 MTND3P25 OR10P1 AC007238.1 RP4-633H17.2 CTD-2160D9.1 RP11-114H24.2 CTC-280C13.1 CTD-2126E3.5 GJA10 OR7E10P FNDC7 OR2L3 SNAI1P1 RTL9 USP24P1 RP11-46I8.1 NF1P10 RP11-526D8.7

Transcription factor: ZNF804B (zinc finger protein 804B)
